# integrin alpha4-beta1 complex

Organism: Canis lupus familiaris
Source: Gene Ontology annotations
Aspect: cellular component
Evidence codes: IBA biological aspect of ancestor; IEA electronic annotation

An integrin complex that comprises one alpha4 subunit and one beta1 subunit.

Genes annotated directly (2):
- ITGA4 (integrin subunit alpha 4): part of, IBA; IEA
- EMILIN1 (elastin microfibril interfacer 1): part of, IEA

Identifier: GO:0034668
Synonyms: alpha4-beta1 integrin complex; VLA-4 complex
Parent terms: is a integrin complex
